Organism: Homo sapiens
Source: Enrichr library Cancer Cell Line Encyclopedia
Set type: genes highly expressed in a cancer cell line relative to other lines
Resource: https://portals.broadinstitute.org/ccle/home

Genes (283):
A2ML1, AADACL2, ABCA12, ABCA13, ABCA9, ACE2, ACHE, ACOT11, ACVR1C, ADAM17, ADAMTS18, ADAMTSL4, ADGRF4, ADRB1, ALDH16A1, ALPG, ALS2CL, AMDHD1, ANOS1, ANP32CP, AP2A1, ARAP1, ARHGAP23, ARID3A, ARL15,
ATG9B, ATP13A4, ATP1A4, ATP6V1B1, BBOX1, BCAM, BICRA, BMF, BMP7, BNIPL, BRSK1, C12orf56, C1orf105, C5AR1, C5orf58, CA4, CAPNS2, CASQ1, CBX8, CDC42SE1, CDH12, CERS3, CFAP57, CGA, CHMP1B,
CHN2, CIC, CLCA2, CLTRN, CNBD1, CNOT3, COG6, COX7B2, CRISPLD1, CYP1A1, CYP2W1, CYP7B1, CYYR1, DEDD2, DEFB126, DIPK2A, DLGAP4, DLX5, DNAH5, DOCK3, DSC3, DSG1, DSG3, ELF5, ENDOU,
ENTREP1, EPHA7, EYA2, FABP4, FAM20A, FAM9B, FLVCR2, FOSB, FOXN1, FOXP2, FREM2, FURIN, GABRG2, GAST, GCNT4, GJB6, GPCPD1, GRHL1, GRIN3B, H19, H2BC21, HAL, HCAR1, HCG22, HIC2,
HID1, HIGD1A, HSF4, ICOSLG, IGF2-AS, IGFL2, IL36RN, INPP5J, INSL6, INSYN1, IRF2BP1, ITPKC, JPH3, KANK4, KCNAB1, KCNJ15, KERA, KLC3, KLK8, KRT1, KRT13, KRT6A, KRT6C, KRT9, LILRB5,
LIMK2, LIN7B, LOC100129827, LOC100131434, LOC100505547, LOC100505573, LOC100505702, LOC100505904, LOC100506418, LOC100506769, LOC100507221, LOC100507429, LOC100507516, LOC100652994, LOC149134, LOC157381, LOC440173, LOC441869, LOC647979, LOC727924, LSAMP-AS1, LUZP2, LY6G6C, MAFB, MAGEA8,
MAPK8IP3, MARK4, MEIS1, MINK1, MLL4, MSX2, MTSS2, MUC15, MUC16, MXRA8, MYH14, MYL7, NAALADL2, NECTIN4, NIPAL4, NKAIN3, NPFFR2, NTN5, NYNRIN, OPA3, OPRK1, OR4N4, OR7D2, OVOL1, P2RX2,
PARD6B, PBX2, PEDS1, PGLYRP4, PHEX, PHF2P1, PHLDB3, PLD2, PLEKHF2, PP14571, PPP1R15A, PPP1R3B, PRM2, PRODH, PRSS22, PRSS27, PRTG, PSORS1C2, PTH1R, PTPRZ1, PWWP3B, PXDNL, RAB9A, RARB, RNF217,
RYR2, RYR3, S100A8, S100A9, SACK1B, SAMD4B, SCAF1, SCAMP4, SELE, SELL, SELP, SEMA3D, SEMA3F, SEMA6C, SERPINB12, SERPINB13, SERPINB4, SERTAD3, SFRP4, SH3GL1, SHISA2, SLC22A11, SLC22A23, SLC24A3, SLC30A2,
SLC39A2, SLC46A1, SLC5A12, SLC7A8, SLCO1A2, SLITRK1, SLITRK6, SMIM11, SMIM5, SMTNL2, SNCG, SP6, SPAG17, SPATA6L, SPINK5, SPRR1B, SPRR3, SPTLC3, SRC, STON2, SUCNR1, TACR1, TCN2, TEAD3, TGM5,
THRB, TINCR, TMEM132B, TMEM212, TMEM266, TMEM40, TMEM52B, TMEM79, TMPRSS11B, TNNC1, TNNT3, TOM1L2, TP63, TPTE, TPTE2P6, TREH, TSC22D2, UFM1, ULBP3, ULK1, UPK1A, UPK2, VN1R1, VTCN1, WFDC5,
WNT6, ZNF221, ZNF385A, ZNF524, ZNF628, ZNF662, ZNF750, ZNF784

Gene set: NCCSTCK140 STOMACH
